# MKNK2 (MAPK interacting serine/threonine kinase 2)

Organism: Homo sapiens
Source: KEA3, mentha library
Content: binding partners from mentha

Interacting proteins (43):
ADCK1, BAG6, BHLHE41, CD99L2, CELF1, CSTF2, CUL2, EIF4G1, ELAVL1, ESR2, EXOC3, HAUS7, KHSRP, LRRK2, MAPK1, MAPK14, MAPK8, MESD, MIF, MKNK2, MRRF, NOLC1, NUDT21, PLXNA3, PSMA1,
RAB11FIP2, RBM26, RBM4, RBX1, RICTOR, RPL7A, SRPK1, SYMPK, TICAM1, TRAP1, TUT7, USP15, VBP1, VCL, VHL, WDR46, WWP2, ZMYM1
